Organism: Rattus norvegicus
Source: Gene Ontology annotations
Aspect: biological process
Evidence codes: IEA electronic annotation; ISO sequence orthology; ISS sequence or structural similarity

Genes annotated directly (4):
- Ces1d (carboxylesterase 1D): acts upstream of or within, ISO
- Egr1 (early growth response 1): involved in, ISS; ISO
- Nr1d1 (nuclear receptor subfamily 1, group D, member 1): involved in, ISS; ISO
- Tnfrsf11a (TNF receptor superfamily member 11A): involved in, IEA; ISO

GO term: circadian temperature homeostasis
Any homeostatic process in which an organism modulates its internal body temperature at different values with a regularity of approximately 24 hours.
Identifier: GO:0060086
Synonyms: circadian thermoregulation
Parent terms: is a temperature homeostasis; is a circadian rhythm
